positive regulation of sequence-specific DNA binding transcription factor activity (GO:0051091)
Drosophila melanogaster, FlyEnrichr library GO Biological Process 2018

Set type: genes annotated to a Gene Ontology biological process

Genes (20):
- Aos1 (Activator of SUMO 1)
- CG13344 (uncharacterized protein)
- CG2113 (uncharacterized protein)
- CG3630 (uncharacterized protein)
- Charon (charon)
- CkIIalpha (casein kinase IIalpha)
- cos (costa)
- Crtc (CREB-regulated transcription coactivator)
- Ddrgk1 (DDRGK domain containing 1)
- fu (fused)
- HDAC4 (Histone deacetylase 4)
- hh (hedgehog)
- lok (loki)
- mof (males absent on the first)
- Pka-C1 (Protein kinase, cAMP-dependent, catalytic subunit 1)
- S2P (site-2 protease)
- srl (spargel)
- TfIIA-S (Transcription-factor-IIA-S)
- TfIIA-S-2 (TfIIA-S-2)
- Uba2 (Ubiquitin-like activating enzyme 2)
